Cell type: Natural killer cell, Ascites, Ovarian Cancer
Species: Homo sapiens
Database: CellMarker 2.0
Cell Ontology: CL:0000623
Papers: Proliferation of CD4CD25Foxp3 regulatory T lymphocytes in ex vivo expanded ascitic fluid from primary and recurrent ovarian carcinoma. Journal of gynecologic oncology 2010 (PMID 20379446)
Tissue: Ascites
Condition: Ovarian Cancer

Marker genes (3):
- NCAM1 (neural cell adhesion molecule 1): reported as CD56; experiment (PMID 20379446)
- CD3: experiment (PMID 20379446)
- FCGR3A (Fc gamma receptor IIIa): reported as CD16; experiment (PMID 20379446)
